Organism: Gallus gallus
Source: miEAA, miRBase Seed family mature

microRNAs (6):
- gga-miR-449a
- gga-miR-34c-5p
- gga-miR-449d-5p
- gga-miR-449c-5p
- gga-miR-34a-5p
- gga-miR-449b-5p

microRNA set: GGCAGUG
